Organism: Mus musculus
Source: miEAA, miRBase Seed family mature

microRNAs (1):
mmu-miR-5710

microRNA set: CUUGGGA
